ZNF735 (zinc finger protein 735)
Homo sapiens, ChEA3 tissue library, brain

Content: genes co-expressed with the factor in samples of this tissue

Co-expressed genes (300):
IGLL3P, OR10AC1, TRIM80P, ZKSCAN5, ERCC6L, KRT18P16, SMCO2, DBIL5P, SPDYE4, DNAH8, GHC-210E9.2, RPS3AP1, RP11-10F11.2, DNAJA1P1, AC138744.2, OR8T1P, RP11-340I6.5, OR11N1P, RP11-193H5.2, COX6B1P4, RP13-672B3.2, ZNF355P, VEZF1P1, RP11-496H15.2, PSME4,
AK4P1, ST13P13, RP11-385M4.3, FNDC8, BCAT1, HNRNPA1P76, NDUFAF4P4, GFRA3, RPL21P110, SLFNL1, PLXDC1, HMGB1P19, RP11-216N21.1, R3HDM2P2, RP11-357K9.2, ANAPC1P1, HSPE1P18, RPS3AP43, ADAT2, RAB40AL, RP11-367E12.4, SECTM1, RP11-730A19.7, FAM167B, RP11-12N13.1,
ABL2, ZDHHC4, C1orf87, XRCC6P5, FABP5P1, AC073264.10, ME1, RP11-173E2.1, CTD-2647E9.1, PARD6G, RPL23AP24, RP11-307L3.2, NTAN1P2, CTB-47B8.5, ARID5B, RP5-837I24.5, SMARCAL1, ATP1B3P1, FBXO16, NIFKP6, IRS4, RP11-791G16.4, DDX3P3, CTD-2192J16.17, RP11-43P5.1,
MTFP1, CA1, FTLP10, RP13-258O15.1, CHRNB1, ZSCAN29, YWHAZP7, RPL23AP38, ATL3, HNRNPA1P70, MS4A5, SLC13A5, PRSS16, AP000347.4, CACUL1, RP11-323I15.2, CNBD2, RP11-731J8.1, PROSER2, RP1-37E16.12, ANAPC10, RPL7P33, CCDC63, RP11-296E7.1, RP1-89D4.1,
ALKAL2, RP11-609L3.1, RTN3P1, GABPB1, RP11-883G10.1, NOB1, RP11-582E3.4, FLYWCH1, RP11-110J1.2, DUX4L29, AL022397.1, FANK1, RP11-129B9.1, TBCE, UQCRHP4, RPIAP1, NT5C3AP1, RPL5P35, QNG1, SERBP1P3, RPL35AP35, HNRNPA1P46, CENPS-CORT, RASSF4, RP11-402G3.4,
RP11-163G10.2, PIERCE1, RPL7P50, RPL31P7, RP11-592N21.1, RAET1E, IGKV3OR22-2, IGKV2OR2-1, IGKV2OR2-7, IGKV2OR2-7D, ZNF114P1, PRP4K, FRG1JP, LTB4R2, ZNF736P9Y, RP11-305A4.5, XRCC6P3, BUD13, DUSP6, IGHV6-1, COMTD1, STAB2, AC010132.11, RP11-425L10.1, NPM1P37,
FHAD1, HNRNPA1P4, ARF4P1, HMGN2P46, PLSCR1, TLNRD1, RP11-572H4.1, ABC13-48559800H2.1, C18ORF21, HABP2, TEKT3, RP11-51L5.7, PLA2G12AP1, GPX8, IGHVIII-13-1, YTHDC1, RPS7P14, TMEM120A, CIBAR1, SNIP1, MC5R, POLR2M, TSNARE1, NPM1P5, RP11-403P14.1,
RP4-808O4.2, MMEL1, RP11-468H14.1, RPSAP4, CSRP3, OR52L1, GAR1, ELOCP31, ZNF251, TP53INP1, RP3-417G15.1, HSP90AB3P, EME1, ACTR3BP5, RPL21P122, DESI2, DNA2, TRPC4, RPL7P27, PRY2, PARD3B, RP11-480N24.4, PPIAL4C, E2F4, TERF1P4,
CD37, WNT10B, ZNF101, YAF2, SYCE2, PPCS, TMEM230, NOTUM, CH507-236L23.5, PSMD11, WDR49, CAND1, RP11-159D12.5, IGHVII-28-2, HNRNPA1P2, PATE2, CARNMT1, HNRNPA1P62, RPL12, ANKRD39, NPIPB6, RP11-20O24.1, NUDT8, RP11-112N19.1, WASHC2EP,
TOR1AIP1, SNRPEP4, CYP2B6, RP11-365O16.5, NAA38, SNRPEP6, MRPS28, SNX15, CTD-2014N11.1, AC008280.1, MYCLP2, RPL26, RPL10AP3, RP3-393E18.1, SLC25A5P1, AP3S1, AC108938.5, CHCHD7, RPL7AP34, ANXA2P2, CEBPB, RPL29P28, AC009120.8, LRTOMT, GNGT1,
AMBP, C6orf118, CTD-2248H3.1, SLF2, RP4-701O16.5, RP11-113C12.4, EEF1A1P36, ARHGEF38, RP11-214O14.1, RPL12P12, BPI, AC111200.2, XRCC6P1, RPS15AP16, CMC1, RP11-330L19.1, NPB, AC007238.1, RP11-314A20.1, ZNF512, RPS10P5, AC005154.7, RCOR2, RP3-445O10.1, DVL3,
C3orf52, CTC-487M23.8, CHIC2, CLCF1, DEDD2, RPL23, RP11-458F8.3, RP11-229P13.2, DKK2, RPSAP17, BCAT2, PHAX, GYPC, REEP6, AC012454.4, VPS35P1, RP1-53C18.3, RP13-147D17.1, RP1-199J3.5, E2F4P1, LSP1P3, AL590235.1, LAP3, HOATZ, NDUFC1
